ZNF460 (zinc finger protein 460)
Homo sapiens, ChEA3 tissue library, adipose

Content: genes co-expressed with the factor in samples of this tissue

Co-expressed genes (300):
RP11-16E23.4, PLCG2, BIRC6, ZNF805, SMG1P3, RPL3P6, SMG1P1, SPATA31G1, RP11-453N18.1, AC096921.2, ZNF407, PPP1R15B, RPS16P5, KIAA0825, TMEM14EP, BTBD18, UBE2CP3, ZNF484, MARK2P8, ZNF442, RP11-631M6.3, RP5-916O11.3, ETF1P2, ATAD2B, RBM15,
RP11-254B13.4, RELL1, ZBED6, RGPD5, AC002543.2, DNM1P47, TMPPE, TIGD1, VPS13D, RP11-288K12.1, ALMS1, MDN1, RP11-484L7.2, JMJD1C, WDFY3, SMG1P5, SLC22A25, UBR4, RP11-9J18.1, AP004290.1, RP11-43D4.2, ADAMTS4, KDM5A, CHD1, DLC1,
PRDX3P4, ERCC6L2, RALGAPA1P1, RIMBP3C, RANBP2, RP11-216N14.7, CFL1P1, NRSN1, RP11-767L7.1, PSMD10P1, CPLANE1, ZNF587B, ADAM32, APLF, FCRL5, ZNF236, SMG1P4, AC092881.1, RP11-142L1.3, FABP2, ZNF586, CCDC169, TOR1AIP2, RP11-384A12.1, PCDHGB8P,
TAS2R30, RP11-176H8.1, RLIM, PPP1R26P1, PLSCR2, RP11-646I6.3, RP11-293A21.2, RP11-571F15.2, NDUFA9P1, SUMO2P8, SCART1, RP11-170N16.2, TVP23CP1, CEP350, NBEAL1, RP1-168P16.3, MED13, HERC1, ZNF141, GUSBP9, PLLP, LETM2, BACH1, AP000769.1, RP11-536C10.3,
RP11-391L3.5, RPS20P22, RP11-397P13.6, TAS2R64P, LONRF3, RPL12P31, DDX18P1, OXNAD1, CCDC141, ACSM6, TPH2, OTULIN, RP1-76C18.1, AC079807.3, CHP2, PTPRS, PRDM5, DPRXP1, INSYN2A, ZNF808, RNF213, AC073052.1, RP5-979D14.1, TAS2R19, CCDC7,
PRELID1P3, AKAP13, TAS2R43, AK3P5, TRIB1, RP11-117N2.2, RP11-631M21.7, RP11-170L3.4, RLIMP1, INVS, SPG11, NF1, RPL21P23, SMG1, MEGF11, ATP5PDP4, CTD-2554C21.2, RP11-274J7.3, MACF1, DDHD1, TET1, TULP4, ZNF81, TAS2R31, AC096949.1,
ZNF782, KMT2C, ZNF394, AC010240.2, RP11-320P11.1, HMBOX1, EDDM3CP, PDE12, RP11-745A24.1, PNRC1, THADA, SLC38A9, RP11-749H20.3, BANF1P1, TATDN2P2, GPATCH2L, FOSB, ZNF124, SETX, RPL4P6, LMTK2, IGFL4, ERVW-1, TTN, HERC2,
RPL12P24, BORCS5, EML6, PGAP1, ZNF91, RP11-392A14.9, RP11-175B9.2, FOSL2, RP11-532F6.2, DST, HUWE1, LIG3, TAS2R50, SNRPGP18, TASOR2, NOTCH2NLA, SOCS3, RP11-454F8.2, ABCA1, TRRAP, RP11-665C16.1, TAS2R46, ZNF814, SLC25A25, CAP2P1,
RALGAPA1, SRD5A1, NDUFA3P2, ZNF264, GOLGA3, ZNF543, ZNF451, AC003989.4, HIVEP1, NFKBIZ, CSRNP1, RDH16, RP11-160A9.3, ANKRD17, DDX18P5, MKRN5P, UBE2CP1, SEMA4A, PRKCE, CHD9, CLEC16A, AGO2, DMXL1, UBR5, RIF1,
ZFYVE26, VPS13C, SLC2A3, RP11-629O1.3, TPMTP2, TAS2R13, FAT4, TAS2R18P, ULK4, POFUT3, ASH1L, RP11-271C24.3, MCM9, RP11-767L7.2, ADAMTS1, VPS13B, FBXO15, TEX35, HELZ, PEBP1P3, DYNC1H1, RP11-709A23.2, RP11-436M15.1, CXCR6, LPP,
RP4-814D15.1, MAGI2, PCDHGA8, IL1RAP, EXOSC6, USP34, ZNF800, RP5-1021I20.4, CCNJP2, SRMP2, CDC42EP3P1, CNKSR3, AC016549.1, SHMT1P1, AC003989.3, CTD-2024I7.1, PUS7L, OSBPL10, SRP72P2, HECTD4, ADGB, HECTD1, ATP6V0E1P1, RPS26P21, AGO3,
RP11-203I2.2, MCPH1, RPS20P15, GPR52, INO80D, RP11-157K17.5, BDP1, RP11-193I22.2, RP11-486B10.4, ZNF75BP, CCDC144BP, SZT2, JUNB, GAPVD1, KLHL11, RAPGEF6, RBMS1P1, FYB2, RP11-829H16.5, URB1, MFSD1P1, USP9X, TREH, RAD51B, AP002962.1
